Organism: Nakaseomyces glabratus CBS 138
Source: Gene Ontology annotations
Aspect: cellular component
Evidence codes: IEA electronic annotation

Genes annotated directly (1):
- CAGL0J00693g: located in, IEA

Further genes annotated to more specific terms (41):
ACT1, BMH1(B), CAGL0A03718g, CAGL0A03872g, CAGL0B02035g, CAGL0D01474g, CAGL0D05808g, CAGL0E03564g, CAGL0F00275g, CAGL0F00671g, CAGL0F01397g, CAGL0F05269g, CAGL0F05885g, CAGL0F07491g, CAGL0G03047g, CAGL0G04895g, CAGL0G06754g, CAGL0G10065g, CAGL0H00891g, CAGL0H06281g, CAGL0H09438g, CAGL0H10516g, CAGL0I01188g, CAGL0I07029g, CAGL0I08833g,
CAGL0I09064g, CAGL0I09218g, CAGL0J08206g, CAGL0K01133g, CAGL0K01595g, CAGL0K02783g, CAGL0L08338g, CAGL0M01650g, CAGL0M10153g, CAGL0M12595g, CNA1, COF1, CRN1, FKS1, KAR3, PIL1

GO term: cortical cytoskeleton
The portion of the cytoskeleton that lies just beneath the plasma membrane.
Identifier: GO:0030863
Parent terms: is a cytoskeleton; part of cell cortex
Child terms with annotated genes: cortical actin cytoskeleton (38); cortical microtubule cytoskeleton (3); eisosome filament (1)
